# spermine synthase activity

Organism: Sus scrofa
Source: Gene Ontology annotations
Aspect: molecular function
Evidence codes: IBA biological aspect of ancestor; IEA electronic annotation

Catalysis of the reaction: S-adenosylmethioninamine + spermidine = 5'-methylthioadenosine + spermine.

Genes annotated directly (1):
- SMS (spermine synthase): enables, IEA; IBA

Identifier: GO:0016768
Parent terms: is a transferase activity, transferring alkyl or aryl (other than methyl) groups
